# NCI-H1299

Organism: Homo sapiens
Source: Harmonizome dataset GDSC Cell Line Gene Expression Profiles
Set type: cell line
Association: gene-cell line associations by differential expression of gene across cell lines
Measurement: gene expression by microarray

High expression (104):
- TDRD12 (tudor domain containing 12)
- CDCA4 (cell division cycle associated 4)
- ERF (ETS2 repressor factor)
- SERTAD3 (SERTA domain containing 3)
- FLJ11292
- RPP21 (ribonuclease P subunit p21)
- MCRS1 (microspherule protein 1)
- FTCD (formimidoyltransferase cyclodeaminase)
- GUF1 (GTP binding elongation factor GUF1)
- ISYNA1 (inositol-3-phosphate synthase 1)
- CSPP1 (centrosome and spindle pole associated protein 1)
- MARK3 (microtubule affinity regulating kinase 3)
- PRDM13 (PR/SET domain 13)
- OGFOD2 (2-oxoglutarate and iron dependent oxygenase domain containing 2)
- TERF1 (telomeric repeat binding factor 1)
- DPEP3 (dipeptidase 3)
- BBS10 (Bardet-Biedl syndrome 10)
- MTFR1 (mitochondrial fission regulator 1)
- CRH (corticotropin releasing hormone)
- ARMC1 (armadillo repeat containing 1)
- EGLN2 (egl-9 family hypoxia inducible factor 2)
- DOHH (deoxyhypusine hydroxylase)
- CAPNS1 (calpain small subunit 1)
- EMG1 (EMG1 N1-specific pseudouridine methyltransferase)
- TARBP2 (TARBP2 subunit of RISC loading complex)
- POLR2D (RNA polymerase II subunit D)
- EIF6 (eukaryotic translation initiation factor 6)
- TWF1 (twinfilin actin binding protein 1)
- MAPKAP1 (MAPK associated protein 1)
- TAF6 (TATA-box binding protein associated factor 6)
- ZNF45 (zinc finger protein 45)
- MYL4 (myosin light chain 4)
- MARCHF7 (membrane associated ring-CH-type finger 7)
- UBE2K (ubiquitin conjugating enzyme E2 K)
- GAGE3
- RFWD3 (ring finger and WD repeat domain 3)
- PTGER1 (prostaglandin E receptor 1)
- PRKDC (protein kinase, DNA-activated, catalytic subunit)
- PDS5A (PDS5 cohesin associated factor A)
- FKBPL (FKBP prolyl isomerase like)
- DEPDC1 (DEP domain containing 1)
- MTO1 (mitochondrial tRNA translation optimization 1)
- KRR1 (KRR1 small subunit processome component)
- ATXN3 (ataxin 3)
- TBP (TATA-box binding protein)
- SPATS2 (spermatogenesis associated serine rich 2)
- TEAD4 (TEA domain transcription factor 4)
- FBXO17 (F-box protein 17)
- PDCD2 (programmed cell death 2)
- POMT2 (protein O-mannosyltransferase 2)
- DZIP3 (DAZ interacting zinc finger protein 3)
- DENR (density regulated re-initiation and release factor)
- YTHDF3 (YTH N6-methyladenosine RNA binding protein F3)
- DXO (decapping exoribonuclease)
- MAP3K14 (mitogen-activated protein kinase kinase kinase 14)
- WDR62 (WD repeat domain 62)
- BUD31 (BUD31 spliceosome associated protein)
- LIN37 (lin-37 DREAM MuvB core complex component)
- GAGE7 (G antigen 7)
- DHX16 (DEAH-box helicase 16)
- UTP18 (UTP18 small subunit processome component)
- SOHLH2 (spermatogenesis and oogenesis specific basic helix-loop-helix 2)
- FAM50B (family with sequence similarity 50 member B)
- MTIF2 (mitochondrial translational initiation factor 2)
- PAF1 (PAF1 component of Paf1/RNA polymerase II complex)
- NXF2 (nuclear RNA export factor 2)
- ZNF696 (zinc finger protein 696)
- R3HDM1 (R3H domain containing 1)
- RECQL (RecQ like helicase)
- SIVA1 (SIVA1 apoptosis inducing factor)
- TBCB (tubulin folding cofactor B)
- TFB1M (transcription factor B1, mitochondrial)
- GABRA4 (gamma-aminobutyric acid type A receptor subunit alpha4)
- LSM14A (LSM14A mRNA processing body assembly factor)
- RPP40 (ribonuclease P/MRP subunit p40)
- CUL7 (cullin 7)
- STAG3 (STAG3 cohesin complex component)
- NCOA2 (nuclear receptor coactivator 2)
- CDC34 (cell division cycle 34, ubiquitin conjugating enzyme)
- SLC25A13 (solute carrier family 25 member 13)
- PSMD8 (proteasome 26S subunit, non-ATPase 8)
- SENP6 (SUMO specific peptidase 6)
- FUS (FUS DNA/RNA binding protein)
- LIAS (lipoic acid synthetase)
- RMDN1 (regulator of microtubule dynamics 1)
- SPDL1 (spindle apparatus coiled-coil protein 1)
- LRRC23 (leucine rich repeat containing 23)
- DHODH (dihydroorotate dehydrogenase (quinone))
- RUVBL1 (RuvB like AAA ATPase 1)
- USP5 (ubiquitin specific peptidase 5)
- LMNB2 (lamin B2)
- SNX16 (sorting nexin 16)
- TMEM33 (transmembrane protein 33)
- VPS52 (VPS52 subunit of GARP complex)
- ENTR1 (endosome associated trafficking regulator 1)
- COPS5 (COP9 signalosome subunit 5)
- AGO1 (argonaute RISC component 1)
- RPL23AP7 (ribosomal protein L23a pseudogene 7)
- SNF8 (SNF8 subunit of ESCRT-II)
- IMPA1 (inositol monophosphatase 1)
- MYBL1 (MYB proto-oncogene like 1)
- PHB1 (prohibitin 1)
- SGTA (small glutamine rich tetratricopeptide repeat co-chaperone alpha)
- ORC3 (origin recognition complex subunit 3)

Low expression (205):
UBE2E1, SIK1, S100A6, CD4, TRANK1, STAT5A, LGALS8, TFAP2B, CCL7, GYG2, GFRA3, CARD14, SEMA3B, LRRTM2, TRH, SLC15A1, UPK2, AREG, ZSCAN16, ABCC2, HLA-DRB4, MARCHF1, OGFR, C2, APOL3,
IFI16, ATP2B2, HTR6, TBX6, LCK, WNT11, STXBP6, MYL3, RPGRIP1, DNAI7, ADCY2, DGKG, FUT2, HYAL4, GSTA1, GKN1, APOA1, B3GNT3, CBLIF, RNF39, BMX, RPE65, GP6, DUSP4, CD27,
NRXN3, MAGEB3, MNX1, GGT1, PCYT1B, DHRS9, GRIP2, INSL5, ALDH3A1, HNMT, CETP, MYBPC3, ZNF223, ALLC, AKR1C3, EPX, EIF2AK3, IFIT3, OAS1, ITGB7, SMR3B, ADGRD2, ARF1, HSPA6, TMEM40,
VPREB3, PPIF, MSRB2, TNS4, EBI3, TEX13A, VGLL1, OVGP1, NEIL1, ZNF133, H2AC18, APOBR, NYX, PRM1, PLXDC1, CALML3, MGST2, CACNG3, IFNA8, FEZF2, LMOD1, MUSK, COL4A6, SCGB1D2, H4C13,
ACKR3, ARAF, KCNA5, MORC1, APOA4, CD2, PTCH2, ELSPBP1, PLA2G4A, DAPK1, CREG1, CTSS, MAN1C1, COL4A1, CLCN4, SPO11, CNR2, CALCB, GZMB, CYP27A1, ADAMTS2, SERHL2, SFTPB, STX12, ZNF205,
GPR4, EMCN, ADAM30, GDAP1L1, TXNIP, PKP1, HUS1, BCO1, MYL10, TMPRSS11D, PARD6B, AFF3, PTGIR, CD93, EPB41L3, EPN1, WFDC8, ZC3H11A, KCNE5, CRYAB, CRYBB1, KCNA10, SERPINA7, NDST4, CALCRL,
PRL, ZBTB33, CLDN17, PRKCG, MAB21L2, KCNK1, VAMP5, APOL1, NRP2, C1S, ITGB3, OR1A1, CD46, TRAF3IP2, CDH18, CWF19L1, TMEM184C, SLCO1C1, GABRA2, JCAD, CAMK1G, CHIT1, HERC3, DRD1, GFM1,
HBD, CASR, CYP4F3, MYD88, CHL1, ELANE, PTPRB, COG2, KCNJ16, LPL, AP4E1, GPR37L1, TLX3, CNGB1, MX2, ETS2, FLJ20712, GIPC2, HAO1, TEX14, ANKFY1, TRPC7, LOC57399, ADAMDEC1, SYTL2,
COL10A1, MYOM1, CDH1, UBQLN3, SCIN
